Organism: Homo sapiens
Source: Enrichr library Tissue Protein Expression from ProteomicsDB
Set type: proteins with high abundance in a cell line or tissue by mass spectrometry
Resource: https://www.proteomicsdb.org/

Genes (301):
DYRK3, ARF3, CRISPLD2, ANGPTL1, KRTAP4-1, ICOSLG, OR2T10, KCND1, KLK5, STK32A, ADAMTS14, BEST3, OR52I1, TMEM39B, PCGF3, PI3, ADAM7, SNED1, CACNB3, ALPP, CRLS1, ABLIM2, USP31, VGLL1, PNPLA7,
ALKBH1, DRC12, LTBP3, SAXO5, SLC13A5, SLC6A5, MPP3, FAM174B, ATF7IP2, PCDH11X, PPP2R3B, NINL, OR14L1, TRPV5, VPREB1, HTR3E, GRHL1, IER5L, SLC4A11, IL21, TAS1R2, ATP8B4, SHROOM4, IKBKE-AS1, CNTLN,
TERB2, RARRES1, CDH23, DUSP16, ADAP1, SLC29A3, NPAS1, DUSP4, RFLNA, ANKRD2, METTL18, TP53INP2, ANGPT4, GRIK2, CNGA3, GNG13, AQP3, AVIL, MXD1, CCDC144A, BTBD7, SOX3, NOX1, PM20D1, BAIAP3,
DHRS4L2, DPRX, ASPHD2, SNURFL, SPOPL, NR3C2, DHX58, MUSK, FBXO46, ZNRF3, SYCE1, MORC4, EEIG1, MAP3K15, PRR9, LEKR1, VN1R3, DCDC2C, IL17RC, TRPM6, CEP19, CCDC30, LRRC73, PIGL, USP42,
SLC4A9, INHBB, ADAMTS9, AFAP1L1, KLK7, FSBP, PLEKHA4, PRAMEF20, TMEM132E, CEP76, AXDND1, MCTP1, CCDC191, TPGS1, OR5AC1, CAGE1, OSCP1, ANKRD23, QRICH2, PANK3, KCNJ8, FZD1, ANHX, ZBTB39, TGFA,
XPA, FBXO9, HOXC13, BPIFB4, SPANXN1, TTLL2, KIFC3, STIL, KRTDAP, OLR1, MATN1, DMKN, RNF212, TMEM116, RRAGB, LRCH2, HACD1, PRRT2, MBNL3, DIO1, ZNF273, EHF, ANKRD33, GCNT2P1, TM4SF20,
CACNA2D4, TMEM150C, DENND2C, B3GNT9, MPND, RHOD, RASD2, SLC7A9, MPP4, NEU2, NXF3, DNAAF1, RXFP1, ALS2CL, OR2A12, PPARD, OTUD1, IQCH, YPEL1, VWA3A, EDN1, MAP3K13, ANO2, USP26, PIK3C2G,
DNAJB14, DTX2, CBLC, FCHO1, RGS13, SPO11, HERC5, ZSCAN1, ZNF486, NLGN2, CCDC197, SHISA3, C3orf62, FAM135B, REXO1, EDEM2, UBOX5, USP50, NKAIN1, OASL, ZDHHC23, KIF6, FAM135A, NIPAL4, CES4A,
KLHL7, CLDN15, TFDP3, MUC20, PDE6B, TMEM270, CFAP157, SLC35E3, PMFBP1, DNAJC22, ZBTB49, SRGAP3, INHBE, TRPC3, BARX1, TSPOAP1, CCND3, KLHDC7B, CWH43, EBPL, ZRANB3, ASIC2, ACOT4, JOSD2, CELA1,
KRTAP19-7, PCDH7, PPP1R16B, ZNF222, HDIP1, AHRR, SFTPD, KLHDC8A, APBB3, UNC79, NEK4, TSBP1, TMCO5A, MYT1, KRTAP2-4, C6orf62, SBNO2, ZNF74, MDM4, CTSW, SRD5A1, ABCA10, OSGIN1, HIVEP1, DNAI4,
OR2A25, ADAT1, PAX6, LCA5, PCDHB8, LRRC9, EGFL6, FMO4, CEACAM20, KIR3DL2, ZBED2, RANBP17, ETV4, PRICKLE3, GABRA4, ASIC5, ZCCHC14, TMC5, RAD54L2, TDRD12, UBXN11, SPMIP2, TRBC2, SPATA3, PTPRU,
RIN2, NECAB1, ANKRD11, BCL11A, PIGZ, IP6K2, XKR3, RAD21L1, SFR1, TNR, AFF2, ARMCX1, ANGPT1, LCE3D, HERPUD2, MATN3, SLC22A10, OTOP1, WNT9A, RAB19, CITED4, POMT1, ETNK2, KCNJ11, AGTR2,
FAM167B

Set: HCC-1937 cell
